Organism: Homo sapiens
Source: Harmonizome dataset DISEASES Text-mining Gene-Disease Association Evidence Scores
Set type: disease
Association: gene-disease associations from automated text-mining of biomedical literature
Measurement: association by text-mining

Genes (67):
MTTP APOB TTPA SAR1B ANGPTL3 P4HB LCAT PCSK9 LPA APOA2 APOE APOC2 LPL SACS SC5D NPC1L1 ATCAY APOC3 SLC4A3 APTX SETX SLC27A4 DARS2 COG2 FBXO44
GPIHBP1 PTOV1 CYTIP MINK1 VPS13A DYNLRB1 USF1 CD1B LDLR APOA1 DGAT1 HYOU1 APOA4 PLA2G7 ACACA LPIN1 ABCA1 KEL HLCS ADH5 CHD1L TP53INP1 SCARB1 SI MYDGF
FXN CEL NR1H3 NEUROG3 SLC26A3 AMY2A ABCG5 CETP NCR3 HMGCR PNPLA3 NPTX2 CANX DHCR7 CTSA POMC PNLIP

Gene list: abetalipoproteinemia
A hypolipoproteinemia that is characterized by an inablility to fully absorb dietary fats, cholesterol and fat-soluble vitamins, has_physical_basis_in an autosomal recessive disorder of lipid metabolism caused by mutation of the microsomal triglyceride transfer protein that catalyzes the transport of lipids (TRIGLYCERIDES; CHOLESTEROL ESTERS; PHOSPHOLIPIDS) and is required in the secretion of BETA-LIPOPROTEINS (low density lipoproteins or LDL). (Human Disease Ontology, DOID_1386)
